Organism: Caenorhabditis elegans
Source: Alliance of Genome Resources disease annotations
Evidence codes: IEA electronic annotation

Associated genes (1):
- rpl-15 (Large ribosomal subunit protein eL15): implicated via orthology, IEA based on RPL15 (Hsa)

Disease: Diamond-Blackfan anemia 12
A Diamond-Blackfan anemia that has material basis in heterozygous mutation in the RPL15 gene on chromosome 3p24.2.
Identifier: DOID:0111882
Synonyms: DBA12; RPL15-RELATED CONDITION; RPL15-related Diamond-Blackfan anemia
Parent terms: is a autosomal dominant disease; is a Diamond-Blackfan anemia
